Organism: Dictyostelium discoideum
Source: Gene Ontology annotations
Aspect: biological process
Evidence codes: IBA biological aspect of ancestor

Genes annotated directly (2):
- top2mt (DNA topoisomerase II): involved in, IBA
- top2 (DNA topoisomerase II): involved in, IBA

Further genes annotated to more specific terms (34):
H3v1, H3v2, H3b, dhcA, kif10, sun1, DDB_G0270150, DDB_G0293984, DDB_G0291285, DDB_G0279329, kif13, DDB_G0278587, H3a, tubC, DDB_G0278701, H3c, mad1, DDB_G0276779, smc4, kif2, DDB_G0285313, DDB_G0280249, DDB_G0290509, DDB_G0275129, kif4,
ndc80, DDB_G0284147, DDB_G0284219, gskA, smc2, DDB_G0281419, DDB_G0291894, DDB_G0288819, DDB_G0292066

GO term: sister chromatid segregation
The cell cycle process in which sister chromatids are organized and then physically separated and apportioned to two or more sets.
Identifier: GO:0000819
Parent terms: is a chromosome organization; is a nuclear chromosome segregation
Child terms with annotated genes: mitotic sister chromatid segregation (34)
